Compound: tacrolimus
Species: Homo sapiens
Database: DSigDB
Evidence: approved drug, PubChem bioassay activity

Targets (6):
- AR (androgen receptor): Potency 16.9301 uM; Ratio Potency (uM) 16.9301 uM
- CYP3A4 (cytochrome P450 family 3 subfamily A member 4): IC50 1.0 uM
- FKBP1A (FKBP prolyl isomerase 1A)
- FKBP5 (FKBP prolyl isomerase 5): Ki 0.08 uM
- MTOR (mechanistic target of rapamycin kinase): IC50 0.00095 uM
- TDP1 (tyrosyl-DNA phosphodiesterase 1): Potency 2.9855 uM; Potency 3.3498 uM
